# Mumps

Organism: Homo sapiens
Source: Enrichr library Jensen DISEASES
Set type: genes associated with a disease
Resource: http://diseases.jensenlab.org/

Genes (11):
CD40LG, NDUFB4, CD8A, CD4, TNFRSF10A, TNFRSF25, PRPF18, AMHR2, MFSD6, DPT, CD79A
